GO Molecular Function Annotations 2015
Organism: Homo sapiens
Source: Harmonizome

carnosine synthase activity: CARNS1
  Catalysis of the reaction: ATP + L-histidine + beta-alanine = AMP + diphosphate + carnosine. (Gene Ontology, GO_0047730)
nfat protein binding: FOXP3, GATA4, MAPK14, PPARA, SPI1
  Interacting selectively and non-covalently with NFAT (nuclear factor of activated T cells) proteins, a family of transcription factors. NFAT proteins have crucial roles in the development and function of the immune system. (Gene Ontology, GO_0051525)
iduronate-2-sulfatase activity: IDS
  Catalysis of the hydrolysis of the 2-sulfate groups of the L-iduronate 2-sulfate units of dermatan sulfate, heparan sulfate and heparin. (Gene Ontology, GO_0004423)
peptidyl-dipeptidase inhibitor activity: GPC3
  Stops, prevents or reduces the activity of a peptidyl-dipeptidase. Peptidyl-dipeptidase activity catalyzes the release of C-terminal dipeptides from a polypeptide chain. (Gene Ontology, GO_0060422)
exo-alpha-sialidase activity: NEU1, NEU2, NEU3, NEU4
  Catalysis of the hydrolysis of alpha-(2->3)-, alpha-(2->6)-, alpha-(2->8)-glycosidic linkages of terminal sialic residues in oligosaccharides, glycoproteins, glycolipids, colominic acid and synthetic substrates. (Gene Ontology, GO_0004308)
n6-(1,2-dicarboxyethyl)amp amp-lyase (fumarate-forming) activity: ADSL
  Catalysis of the reaction: N6-(1,2-dicarboxyethyl)AMP = fumarate + AMP. (Gene Ontology, GO_0004018)
naadp-sensitive calcium-release channel activity: MCOLN1, TPCN1, TPCN2
  Catalysis of the transmembrane transfer of a calcium ion by a channel that opens when nicotinic acid adenine dinucleotide phosphate (NAADP) has been bound by the channel complex or one of its constituent parts. (Gene Ontology, GO_0072345)
pyridoxamine-phosphate oxidase activity: PNPO
  Catalysis of the reaction: pyridoxamine 5'-phosphate + H2O + O2 = pyridoxal 5'-phosphate + NH3 + hydrogen peroxide. (Gene Ontology, GO_0004733)
gtp cyclohydrolase i activity: GCH1, NIF3L1
  Catalysis of the reaction: GTP + H2O = formate + 7,8-dihydroneopterin 3'-triphosphate. (Gene Ontology, GO_0003934)
nadph:sulfur oxidoreductase activity: MICAL2
  Catalysis of the reaction: NADPH + H+ + sulfur = hydrogen sulfide + NADP+. (Gene Ontology, GO_0043914)
beta-1,4-mannosyltransferase activity: ALG1
  Catalysis of the transfer of a mannose residue to an oligosaccharide, forming a beta-(1->4) linkage. (Gene Ontology, GO_0019187)
guanine phosphoribosyltransferase activity: HPRT1
  Catalysis of the reaction: GMP + diphosphate = guanine + 5-phospho-alpha-D-ribose 1-diphosphate. (Gene Ontology, GO_0052657)
interleukin-22 receptor binding: IL20, IL22
  Interacting selectively and non-covalently with the interleukin-22 receptor. (Gene Ontology, GO_0045518)
beta-n-acetylgalactosaminidase activity: GM2A
  Catalysis of the hydrolysis of terminal non-reducing N-acetyl-D-galactosamine residues in N-acetyl-beta-D-galactosaminides. (Gene Ontology, GO_0032428)
alpha-1,2-mannosyltransferase activity: ALG11, ALG9, PIGZ
  Catalysis of the transfer of a mannose residue to an oligosaccharide, forming an alpha-(1->2) linkage. (Gene Ontology, GO_0000026)
galactoside binding: GLA, GLB1, LGALS1, LGALS2
  Interacting selectively and non-covalently with any glycoside in which the sugar group is galactose. (Gene Ontology, GO_0016936)
atg8 activating enzyme activity: ATG7
  Catalysis of the activation of the small ubiquitin-related modifier APG8, through the formation of an ATP-dependent high-energy thiolester bond. (Gene Ontology, GO_0019779)
interleukin-3 receptor activity: CSF2RB, IL3RA
  Combining with interleukin-3 and transmitting the signal from one side of the membrane to the other to initiate a change in cell activity. (Gene Ontology, GO_0004912)
cyclic pyranopterin monophosphate synthase activity: MOCS1
  Catalysis of the reaction GTP = cyclic pyranopterin phosphate + diphosphate. (Gene Ontology, GO_0061597)
gpi-linked ephrin receptor activity: EPHA3, EPHA4, EPHA5, EPHA7, EPHA8
  Combining with a GPI-anchored ephrin to initiate a change in cell activity. (Gene Ontology, GO_0005004)
phytanate-coa ligase activity: SLC27A2
  Catalysis of the reaction: ATP + CoA + phytanate = AMP + diphosphate + H(+) + phytanoyl-CoA. (Gene Ontology, GO_0050197)
d-dopachrome decarboxylase activity: DDT
  Catalysis of the reaction: D-dopachrome + H(+) = 5,6-dihydroxyindole + CO(2). (Gene Ontology, GO_0033981)
roundabout binding: SLIT1, SLIT2, SLIT3, TGFB1I1
  Interacting selectively and non-covalently with the Roundabout (ROBO) receptor, a transmembrane receptor. (Gene Ontology, GO_0048495)
sumo ligase activity: PIAS1, PIAS2, PIAS4
  Catalysis of the transfer of SUMO to a substrate protein via the reaction X-SUMO + S --> X + S-SUMO, where X is either an E2 or E3 enzyme, the X-SUMO linkage is a thioester bond, and the S-SUMO linkage is an isopeptide bond between the C-terminal amino acid of SUMO and the epsilon-amino group of lysine residues in the substrate. (Gene Ontology, GO_0061665)
interleukin-11 binding: IL6ST
  Interacting selectively and non-covalently with interleukin-11. (Gene Ontology, GO_0019970)
sucrose alpha-glucosidase activity: SI
  Catalysis of the reaction: sucrose + H2O = alpha-D-glucose + beta-D-fructose. (Gene Ontology, GO_0004575)
protein-disulfide reductase activity: NXN, TXNDC17
  Catalysis of the reaction: protein-dithiol + NAD(P)+ = protein-disulfide + NAD(P)H + H+. (Gene Ontology, GO_0047134)
mannan binding: FCN2, REG4
  Interacting selectively and non-covalently with mannan. (Gene Ontology, GO_2001065)
cd40 receptor binding: CD40LG, TRAF2
  Interacting selectively and non-covalently with CD40, a receptor found on the surface of all B-lymphocytes. (Gene Ontology, GO_0005174)
interleukin-22 receptor activity: IL22RA2
  Combining with interleukin-22 and transmitting the signal from one side of the membrane to the other to initiate a change in cell activity. (Gene Ontology, GO_0042018)
